Organism: Homo sapiens
Source: Gene Ontology annotations
Aspect: biological process
Evidence codes: IBA biological aspect of ancestor; IC inferred by curator; IEA electronic annotation; IMP mutant phenotype

Genes annotated directly (6):
- SEC61A1 (SEC61 translocon subunit alpha 1): acts upstream of or within, IMP PMID:22375059
- SEC63 (SEC63 protein translocation regulator): acts upstream of or within, IMP PMID:22375059 | involved in, IBA; IEA
- SRP54 (signal recognition particle 54): acts upstream of or within, IC PMID:9511762 | involved in, IEA
- SRP68 (signal recognition particle 68): involved in, IEA; IBA
- SRP72 (signal recognition particle 72): involved in, IEA; IBA
- SRP9 (signal recognition particle 9): involved in, IEA; IBA

Genes annotated directly: involved in, IEA (4):
SRP14, SRP19, SRPRA, SSR3

Further genes annotated to more specific terms (164):
LOC107987043, RN7SL3, LOC105378179, INTS6-AS1, BHLHE40-AS1, Homo sapiens (human) HSALNT0317441, Homo sapiens (human) non-protein coding lnc-STX8-1:4, Homo sapiens (human) Metazoan signal recognition particle RNA (ENSG00000277605.1), LOC105371756, Homo sapiens (human) non-protein coding lnc-ELMOD2-2:1, LINC00310, Homo sapiens (human) ncRNA, LOC124903341, ZBED5-AS1, Homo sapiens (human) non-protein coding lnc-STX8-1:9, Homo sapiens (human) Metazoan signal recognition particle RNA (ENSG00000273524.1), Homo sapiens (human) non-protein coding lnc-KIAA0930-1:7, Homo sapiens (human) Metazoan signal recognition particle RNA (ENSG00000278701.1), Homo sapiens (human) Metazoan signal recognition particle RNA (ENSG00000277385.1), LOC101928510, Homo sapiens (human) Metazoan signal recognition particle RNA (ENSG00000277446.1), Homo sapiens (human) Metazoan signal recognition particle RNA (ENSG00000278250.1), Homo sapiens (human) HSALNT0282329, Homo sapiens (human) Metazoan signal recognition particle RNA (ENSG00000278100.1), Homo sapiens (human) Metazoan signal recognition particle RNA (ENSG00000278640.1),
Homo sapiens (human) Metazoan signal recognition particle RNA (ENSG00000273725.1), Homo sapiens (human) Metazoan signal recognition particle RNA (ENSG00000274079.1), Homo sapiens (human) non-protein coding lnc-STX8-1:3, MIR217HG, FTX, HNF1A-AS1, LINC02363, Homo sapiens (human) non-protein coding lnc-NCOA2-1:2, Homo sapiens (human) HSALNT0279325, SEC61B, Homo sapiens (human) Metazoan signal recognition particle RNA (ENSG00000274660.1), SRPRB, Homo sapiens (human) Metazoan signal recognition particle RNA (ENSG00000273950.1), Homo sapiens (human) Metazoan signal recognition particle RNA (ENSG00000276493.1), TRPM7-DT, LOC124903629, Homo sapiens (human) HSALNT0278727, LINC03117, LINC02102, Homo sapiens (human) HSALNT0405161, CSTF3-DT, ZFAND2B, Homo sapiens (human) Metazoan signal recognition particle RNA (ENSG00000276096.1), Homo sapiens (human) Metazoan signal recognition particle RNA (ENSG00000276988.1), Homo sapiens (human) Metazoan signal recognition particle RNA (ENSG00000268154.2),
Homo sapiens (human) Metazoan signal recognition particle RNA (ENSG00000278785.1), Homo sapiens (human) Metazoan signal recognition particle RNA (ENSG00000275975.1), Homo sapiens (human) HSALNT0388429, TSPOAP1-AS1, LOC105378224, LOC124903997, Homo sapiens (human) HSALNT0302832, MID1IP1-AS1, LINC02304, Homo sapiens (human) Metazoan signal recognition particle RNA (ENSG00000273846.1), Homo sapiens (human) non-protein coding lnc-STX8-1:7, Homo sapiens (human) Metazoan signal recognition particle RNA (ENSG00000275680.1), RCAN2-DT, Homo sapiens (human) Metazoan signal recognition particle RNA (ENSG00000274357.1), JPX, Homo sapiens (human) Metazoan signal recognition particle RNA (ENSG00000276645.1), SEC61A2, Homo sapiens (human) non-protein coding lnc-FNDC10-1:6, Homo sapiens (human) non-protein coding lnc-ASXL1-1:1, Homo sapiens (human) Metazoan signal recognition particle RNA (ENSG00000277473.1), Homo sapiens (human) Metazoan signal recognition particle RNA (ENSG00000277127.1), Homo sapiens (human) Metazoan signal recognition particle RNA (ENSG00000237611.2), Homo sapiens long non-coding RNA NONHSAT192703.1, Homo sapiens (human) Metazoan signal recognition particle RNA (ENSG00000276396.1), TRAM1L1,
Homo sapiens (human) Metazoan signal recognition particle RNA (ENSG00000273979.1), Homo sapiens (human) Metazoan signal recognition particle RNA (ENSG00000277233.1), Homo sapiens (human) novel transcript, antisense to ARL15, Homo sapiens (human) non-protein coding lnc-CREG1-3:5, Homo sapiens (human) novel transcript, antisense to SLC2A11, SDHAP2, Homo sapiens (human) HSALNT0229752, TRAM1, GNPNAT1-DT, LINC00578, Homo sapiens (human) Metazoan signal recognition particle RNA (ENSG00000277250.1), Homo sapiens (human) non-protein coding lnc-LRR1-1:1, Homo sapiens (human) Metazoan signal recognition particle RNA (ENSG00000275696.1), Homo sapiens (human) Metazoan signal recognition particle RNA (ENSG00000274883.1, ENSG00000275602.1, ENSG00000277055.1), Homo sapiens (human) Metazoan signal recognition particle RNA (ENSG00000277308.1), Homo sapiens (human) Metazoan signal recognition particle RNA (ENSG00000276713.1), SEC61G, Homo sapiens (human) Metazoan signal recognition particle RNA (ENSG00000273986.1), LOC100507443, Homo sapiens (human) Metazoan signal recognition particle RNA (ENSG00000277740.1), Homo sapiens (human) Metazoan signal recognition particle RNA (ENSG00000278702.1), Homo sapiens (human) Metazoan signal recognition particle RNA (ENSG00000275788.1), Homo sapiens (human) HSALNT0357127, Homo sapiens (human) HSALNT0388430, LHFPL3-AS2,
RN7SL2, APTR, LOC105374041, LOC107984704, Homo sapiens (human) non-protein coding lnc-STX8-1:10, COPB2-DT, LOC105374981, Homo sapiens (human) Metazoan signal recognition particle RNA (ENSG00000277168.1), LOC105377489, Homo sapiens (human) Metazoan signal recognition particle RNA (ENSG00000274711.1), ABR-AS1, Homo sapiens (human) Metazoan signal recognition particle RNA (ENSG00000276532.1), Homo sapiens (human) Metazoan signal recognition particle RNA (ENSG00000275978.1), Homo sapiens (human) HSALNT0276967, Homo sapiens (human) Metazoan signal recognition particle RNA (ENSG00000278459.1), Homo sapiens (human) HSALNT0003391, LINC01524, Homo sapiens (human) Metazoan signal recognition particle RNA (ENSG00000278109.1), SBF2-AS1, Homo sapiens (human) Metazoan signal recognition particle RNA (ENSG00000276213.1), Homo sapiens (human) Metazoan signal recognition particle RNA (ENSG00000276359.1), ELF2-DT, Homo sapiens (human) Metazoan signal recognition particle RNA (ENSG00000283636.1), Homo sapiens (human) Metazoan signal recognition particle RNA (ENSG00000275587.1, ENSG00000278770.1), Homo sapiens (human) Metazoan signal recognition particle RNA (ENSG00000276123.1),
LOC112268239, RN7SL1, Homo sapiens (human) Metazoan signal recognition particle RNA (ENSG00000277668.1), Homo sapiens (human) HSALNT0279327, Homo sapiens (human) HSALNT0279326, LOC124901404, Homo sapiens (human) Metazoan signal recognition particle RNA (multiple genes), LOC124909475, Homo sapiens (human) Metazoan signal recognition particle RNA (ENSG00000203573.4), Homo sapiens (human) Metazoan signal recognition particle RNA (ENSG00000273975.1), Homo sapiens (human) Metazoan signal recognition particle RNA (ENSG00000277141.1), LINC02245, TRAM2, Homo sapiens (human) Metazoan signal recognition particle RNA (ENSG00000283438.1), Homo sapiens (human) Metazoan signal recognition particle RNA (ENSG00000275362.1), Homo sapiens (human) Metazoan signal recognition particle RNA (ENSG00000277118.1), SEC24B-AS1, Homo sapiens (human) Metazoan signal recognition particle RNA (ENSG00000196274.5), Homo sapiens (human) Metazoan signal recognition particle RNA (ENSG00000276525.1), LOC105371143, Homo sapiens (human) Metazoan signal recognition particle RNA (ENSG00000275808.1), DENND6A-DT, Homo sapiens (human) HSALNT0174132, LINC00391, SNAP25-AS1,
LOC105369631, LOC105376325, HDAC11-AS1, Homo sapiens (human) Metazoan signal recognition particle RNA (ENSG00000203411.3), CTTN-DT, Homo sapiens (human) Metazoan signal recognition particle RNA (ENSG00000274135.1), Homo sapiens (human) Metazoan signal recognition particle RNA (ENSG00000274206.1), Homo sapiens (human) Metazoan signal recognition particle RNA (ENSG00000280502.1, ENSG00000281029.1), Homo sapiens (human) non-protein coding lnc-SMTN-2:1, GOLGA2P5, LOC107984948, Homo sapiens (human) novel transcript, Homo sapiens (human) Metazoan signal recognition particle RNA (ENSG00000276782.1), SNX3-AS1

GO term: SRP-dependent cotranslational protein targeting to membrane
The targeting of proteins to a membrane that occurs during translation and is dependent upon two key components, the signal-recognition particle (SRP) and the SRP receptor. SRP is a cytosolic particle that transiently binds to the endoplasmic reticulum (ER) signal sequence in a nascent protein, to the large ribosomal unit, and to the SRP receptor in the ER membrane.
Identifier: GO:0006614
Synonyms: SRP-dependent cotranslational membrane targeting; SRP-dependent cotranslational protein-membrane targeting
Parent terms: is a cotranslational protein targeting to membrane; is a protein targeting to ER
Child terms with annotated genes: SRP-dependent cotranslational protein targeting to membrane, translocation (10); SRP-dependent cotranslational protein targeting to membrane, signal sequence recognition (164)
